TG(16:1(9Z)/22:1(13Z)/18:3(9Z,12Z,15Z))
Homo sapiens, Harmonizome dataset HMDB Metabolites of Enzymes

Link: http://www.hmdb.ca/metabolites/HMDB48714
Set type: metabolite
Association: protein-metabolite associations by manual literature curation
Measurement: association by literature curation

Genes (34):
APOA1, APOA4, APOA5, APOB, APOC3, APOE, CD36, CEL, CES1, CETP, CPT1A, CPT1B, CPT2, DGAT1, DGAT2, LIPA, LIPC, LIPE, LIPF, LIPG, LPL, MGLL, MOGAT1, MOGAT2, MOGAT3,
MTTP, P4HB, PLB1, PNLIP, PNLIPRP1, PNLIPRP2, PNPLA3, PNPLA4, SLC27A1
